# L-selenomethionine

Organism: Homo sapiens
Source: DSigDB
Evidence: text mining of abstracts

Genes named with it (11):
- AMPD3 (adenosine monophosphate deaminase 3): PMID 22139190, 23963889, 20382987, 20204855, 23633586, 24817727
- ATP8A2 (ATPase phospholipid transporting 8A2): PMID 22095702, 21388965, 22424734, 20435339, 23830627
- GPX1 (glutathione peroxidase 1): PMID 21553810, 21183028, 23575454, 23200142, 24425350, 21093782
- GPX3 (glutathione peroxidase 3): PMID 20573787, 20637135, 20637135, 20820996, 21936966, 21936966
- HPD (4-hydroxyphenylpyruvate dioxygenase): PMID 21194833, 23385756, 20334518, 21520997, 20199220
- MMEL1 (membrane metalloendopeptidase like 1): PMID 23575454, 20573787, 20573787, 20005320, 23960120, 23960120
- NPHS1 (NPHS1 adhesion molecule, nephrin): PMID 20592243, 20200432, 20121705, 21570964, 23360449
- PRDX5 (peroxiredoxin 5): PMID 21553810, 21093782, 23530634, 22399733, 22807314, 22015433
- PRG4 (proteoglycan 4): PMID 20624339, 21508145, 24224112, 23155687, 23744563, 20614463
- TP53 (tumor protein p53): PMID 24023291, 19940991, 20659492, 23846616, 21515331
- TXN (thioredoxin): PMID 20445264, 23086812, 22015433, 22234051, 20920480, 24917045
